P12.pp
Caenorhabditis elegans, WormBase anatomy annotations

post-embryonic cell of pedigree P12.pp

Identifier: WBbt:0007234
Parent terms: is a apoptotic cell; is a post-embryonic cell

Genes expressed here (1):
- egl-5 (Homeobox protein egl-5): WBPaper00003426
